# hyperinsulinemic hypoglycemia

Organism: Homo sapiens
Source: Harmonizome dataset HPO Gene-Disease Associations
Set type: phenotype
Association: gene-phenotype associations by mapping disease genes to disease phenotypes
Measurement: association by data aggregation

A carbohydrate metabolic disorder that involves low blood glucose resulting from an excess of insulin. (Human Disease Ontology, DOID_13317)

Genes (9):
- ABCC8 (ATP binding cassette subfamily C member 8)
- GCK (glucokinase)
- GLUD1 (glutamate dehydrogenase 1)
- HADH (hydroxyacyl-CoA dehydrogenase)
- INSR (insulin receptor)
- KCNJ11 (potassium inwardly rectifying channel subfamily J member 11)
- MPI (mannose phosphate isomerase)
- SLC16A1 (solute carrier family 16 member 1)
- TRMT10A (tRNA methyltransferase 10A)

Link: http://compbio.charite.de/hpoweb/showterm?id=HP:0000825
